Set: Chondrodysplasia
Species: Homo sapiens
Database: Enrichr library Rare Diseases GeneRIF ARCHS4 Predictions
Set type: genes associated with a disease
Resource: https://www.ncbi.nlm.nih.gov/gene/about-generif

Genes (200):
ABL1 ACSS3 ACTN4 ADAMTS7 ADCY6 AFDN AHCY AJUBA ALDH18A1 ANKRD52 AP3D1 APP ARFGAP1 ARHGAP35 ARHGAP39 ARHGEF17 ASAP3 ATRN B4GALT2 BCAR1 BMP1 BOK CALR CALU CCN2
CD151 CD276 CDC42BPB CDC42EP1 CDK16 CELSR1 CHPF CHST3 CKAP4 CLIC4 CNOT12 COL12A1 COL16A1 COL18A1 COL27A1 COL4A2 COL4A5 COL5A1 COL5A2 CRLF1 CRTAP CTNNA1 CTNND1 CUEDC1 CUL7
DAB2IP DAG1 DDR1 DENND2B DHCR7 DOCK1 DVL3 EFEMP2 EIF4G1 EPHB4 ERF EVC EXT2 FADS2 FGFRL1 FKBP10 FKBP9 FLNB FN1 FSTL1 GALNT2 GANAB GCN1 GIPC1 GPC1
GPC3 GPR107 GTF3C1 HDLBP HTRA1 HYOU1 ICMT IGFBP2 IRS1 ITGB5 JPT2 KDELR1 KDELR2 KIF1C KIRREL1 LAMB1 LAMB2 LAMC1 LMNA LOXL1 LRP1 LRP5 LSS LZTS2 MAN1B1
MARVELD1 MEGF8 MLEC MOGS MRC2 MXRA8 MYO1B MYO1C NDST1 NFATC4 NFE2L1 NIBAN2 NID1 NOMO1 NOMO2 NT5DC2 OBSL1 OSMR P3H3 P4HB PARVA PCOLCE PCYT2 PDIA3 PDIA4
PDIA6 PIK3R2 PLOD1 PLOD2 PLOD3 PLXNA1 PLXNB1 PLXNB2 POFUT1 POFUT2 POR PTK7 PTMS PTPRF PTPRK PTTG1IP PXDN PYCR1 RAB11FIP5 RAD23B RCN1 RHBDF1 RHOC RRBP1 RTKN
SCARF2 SCRIB SEC23A SEC61A1 SELENON SEMA3F SEPTIN10 SEPTIN2 SERINC2 SERPINF1 SERPINH1 SH3BP4 SH3PXD2A SH3PXD2B SHC1 SIX5 SLC12A4 SLC2A10 SLC39A14 SLC39A7 SLC4A2 SMARCA1 SNX33 SORBS3 SPARC
STK25 SURF4 SYDE1 TBC1D16 TEAD1 TEAD2 TEAD3 TM9SF4 TMEM132A TMEM184B TMEM63B TRAF7 TRAM2 TSPAN9 TUBB4B UBA1 UBFD1 VASN VAT1 VAV2 VCP WWC2 YAP1 ZC3H7B ZNF664
